microRNA set: mir-7445
Organism: Gallus gallus
Source: miEAA, miRBase Family precursor

microRNAs (2):
gga-mir-7445-1, gga-mir-7445-2
